Organism: Gallus gallus
Source: Gene Ontology annotations
Aspect: biological process
Evidence codes: IEA electronic annotation; IEP expression pattern; ISS sequence or structural similarity

Genes annotated directly (2):
- GATA3 (GATA binding protein 3): involved in, ISS; IEA
- TBX5 (T-box 5): involved in, IEP PMID:19727199; IEA

Genes annotated directly: involved in, IEA (5):
GATA4, GJA5, HES1, STRA6, WNT11

Further genes annotated to more specific terms (20):
- BMPR1A (bone morphogenetic protein receptor type 1A)
- ADAMTS19 (ADAM metallopeptidase with thrombospondin type 1 motif, 19)
- NOS3 (nitric oxide synthase 3)
- NOTCH1 (notch 1)
- ID2 (inhibitor of DNA binding 2, HLH protein)
- HEYL (hes related family bHLH transcription factor with YRPW motif like)
- BMP4 (bone morphogenetic protein 4)
- ZFPM1 (zinc finger protein, FOG family member 1)
- BMPR2 (bone morphogenetic protein receptor type 2)
- SLIT3 (slit guidance ligand 3)
- SOX11 (SRY-box 11)
- TGFB2 (transforming growth factor beta 2)
- A0A8V0XY91
- NOG (noggin)
- ATVR1 (serine/threonine-protein kinase receptor)
- SLIT2 (slit guidance ligand 2)
- RBPJ (recombination signal binding protein for immunoglobulin kappa J region)
- PROX1 (prospero homeobox 1)
- ZFPM2 (zinc finger protein, FOG family member 2)
- NKX2-5 (NK2 homeobox 5)

GO term: ventricular septum development
The progression of the ventricular septum over time from its formation to the mature structure.
Identifier: GO:0003281
Synonyms: interventricular septum development
Parent terms: is a cardiac septum development; part of cardiac ventricle development
Child terms with annotated genes: ventricular septum morphogenesis (21)
